Organism: Dictyostelium discoideum
Source: Gene Ontology annotations
Aspect: molecular function
Evidence codes: IEA electronic annotation; ISS sequence or structural similarity

Genes annotated directly (2):
- DDB_G0292402 (hypothetical protein): enables, IEA; ISS
- DDB_G0290557 (hypothetical protein): enables, IEA

GO term: 2-hydroxyacyl-CoA lyase activity
Catalysis of the reaction: a 2-hydroxy fatty acyl-CoA = a fatty aldehyde + formyl-CoA. The reaction acts on 2-hydroxy-3-methyl-branched fatty acyl-CoA and 2-hydroxy-long-chain fatty acyl-CoA.
Identifier: GO:0106359
Parent terms: is a aldehyde-lyase activity
